Set: Orofacial cleft
Species: Homo sapiens
Database: Enrichr library DisGeNET
Set type: genes associated with a disease
Resource: https://www.disgenet.org

Genes (10):
- GRHL3 (grainyhead like transcription factor 3)
- IRF6 (interferon regulatory factor 6)
- NAT1 (N-acetyltransferase 1)
- NAT2 (N-acetyltransferase 2)
- NECTIN2 (nectin cell adhesion molecule 2)
- OFC3 (orofacial cleft 3)
- OFCC1 (orofacial cleft 1 candidate 1 (pseudogene))
- PNRC1 (proline rich nuclear receptor coactivator 1)
- PVR (PVR cell adhesion molecule)
- SPECC1L (sperm antigen with calponin homology and coiled-coil domains 1 like)
